# 46,XY sex reversal 9

Organism: Rattus norvegicus
Source: Rat Genome Database disease ontology annotations
Evidence codes: ISO sequence orthology

A 46 XY sex reversal characterized by an XY karyotype, phenotypically female genitalia and failure to develop secondary sexual characteristics at puberty including menstruation that has material basis in heterozygous mutation in the ZFPM2 gene on chromosome 8q23.1.

Genes annotated directly (1):
- Zfpm2 (zinc finger protein, multitype 2): ISO from OMIM; ISO from ClinVar PMID:24469719

Identifier: DOID:0111770
Synonyms: 46,XY sex reversal, ZFPM2-related; SRXY9
Parent terms: is a autosomal dominant disease; is a 46,XY complete gonadal dysgenesis
